nucleosome binding
Canis lupus familiaris, Gene Ontology annotations

Binding to a nucleosome, a complex comprised of DNA wound around a multisubunit core and associated proteins, which forms the primary packing unit of DNA into higher order structures.

Identifier: GO:0031491
Parent terms: is a chromatin binding; is a protein-containing complex binding
Child terms with annotated genes: nucleosomal DNA binding (36)
Aspect: molecular function
Evidence codes: IBA biological aspect of ancestor; IEA electronic annotation

Genes annotated directly (5):
- CABIN1 (calcineurin binding protein 1): contributes to, IBA | enables, IEA
- ACTR6 (actin related protein 6): enables, IBA
- ZNHIT1 (zinc finger HIT-type containing 1): enables, IBA
- ARID1B (AT-rich interaction domain 1B): contributes to, IBA | enables, IEA
- ARID1A (AT-rich interaction domain 1A): contributes to, IBA | enables, IEA

Genes annotated directly: enables, IEA (19):
- H1-0 (H1.0 linker histone)
- SMARCA5 (SWI/SNF related, matrix associated, actin dependent regulator of chromatin, subfamily a, member 5)
- DNTTIP1 (deoxynucleotidyltransferase terminal interacting protein 1)
- MLLT6 (MLLT6, PHD finger containing)
- EZH1 (enhancer of zeste 1 polycomb repressive complex 2 subunit)
- HP1BP3 (heterochromatin protein 1 binding protein 3)
- EZH2 (enhancer of zeste 2 polycomb repressive complex 2 subunit)
- RAD51 (RAD51 recombinase)
- SAP30L (SAP30 like)
- GLYR1 (glyoxylate reductase 1 homolog)
- SIRT6 (sirtuin 6)
- HIRA (histone cell cycle regulator)
- PARP1 (poly(ADP-ribose) polymerase 1)
- SMARCA1 (SWI/SNF related, matrix associated, actin dependent regulator of chromatin, subfamily a, member 1)
- CHD1L (chromodomain helicase DNA binding protein 1 like)
- CGAS (cyclic GMP-AMP synthase)
- MPO (myeloperoxidase)
- MLLT10 (MLLT10 histone lysine methyltransferase DOT1L cofactor)
- NAP1L4 (nucleosome assembly protein 1 like 4)

Genes annotated directly: enables, IBA; IEA (6):
PWWP3A, SSRP1, SUPT6H, RNF168, SUPT16H, RNF169

Further genes annotated to more specific terms (35):
- LOC119871538 (non-histone chromosomal protein HMG-17-like)
- A0A8I3MSA4
- MACROH2A1 (macroH2A.1 histone)
- A0A8I3PNY9
- A0A8I3NSI4
- A0A8I3MGW2
- A0A8I3Q811
- H1-4 (H1.4 linker histone, cluster member)
- A0A8I3MXU4
- A0A8I3PMJ3
- A0A8I3MLY3
- A0A8I3Q9V1
- A0A8I3PE08
- SMARCE1 (SWI/SNF related, matrix associated, actin dependent regulator of chromatin, subfamily e, member 1)
- A0A8I3NAV7
- A0A8I3PEX4
- A0A8I3PB03
- A0A8I3Q7B3
- A0A8I3Q4H5
- A0A8I3Q546
- HMGN4 (high mobility group nucleosomal binding domain 4)
- LOC119876617 (non-histone chromosomal protein HMG-17-like)
- HMGN1 (high mobility group nucleosome binding domain 1)
- A0A8I3MB42
- A0A8I3PQD1
- A0A8I3PQF5
- H1-3 (H1.3 linker histone, cluster member)
- A0A8I3N8M3
- A0A8I3P6E0
- A0A8I3NNQ0
- A0A8I3P8B5
- A0A8I3N458
- H1-5 (H1.5 linker histone, cluster member)
- HMGN2 (high mobility group nucleosomal binding domain 2)
- HMGN3 (high mobility group nucleosomal binding domain 3)
